H3K27ac CH12.LX mm9
Mus musculus, Enrichr library ENCODE Histone Modifications 2015

Set type: genes marked by a histone modification in a cell type, from ChIP-seq
Resource: http://genome.ucsc.edu/ENCODE/downloads.html

Genes (1999):
1110004F10Rik 1110006O24Rik 1110019D14Rik 1110059G10Rik 1110065P20Rik 1700001G11Rik 1700008J07Rik 1700084E18Rik 1700086O06Rik 1700096K18Rik 1700113A16Rik 1700123O20Rik 1810010H24Rik 1810014B01Rik 1810024B03Rik 1810030O07Rik 2210408I21Rik 2210414B05Rik 2300009A05Rik 2310034G01Rik 2310057M21Rik 2410002F23Rik 2610020C07Rik 2610037D02Rik 2610306M01Rik
2700049A03Rik 2810001G20Rik 2810454H06Rik 2900009J06Rik 2900076A07Rik 3110001I22RIK 4732416N19Rik 4833417C18Rik 4833418N02Rik 4921524J17Rik 4921531C22Rik 4921536K21Rik 4930413G21Rik 4930429B21Rik 4930453N24Rik 4930502E09Rik 4930503L19Rik 4930509E16Rik 4930513N10Rik 4930520O04Rik 4930555B11Rik 4930579G24Rik 4930579K19Rik 4930583K01Rik 4933408J17Rik
4933421O10Rik 4933432I03Rik 4933433G15Rik 5031425E22Rik 5430402O13Rik 5730408K05Rik 5830454E08Rik 6030458C11Rik 6230400D17Rik 8430429K09Rik 9130024F11Rik 9230114K14Rik 9430038I01Rik 9530051G07Rik A230056P14Rik A430033K04Rik A430093F15Rik A630019I02Rik A630066F11Rik A930001C03Rik A930005H10Rik AA987161 Aaas Aak1 Aar2
Aars1 Aarsd1 Abcb10 Abcb8 Abcc6 Abcf1 Abcf3 Abhd12 Abhd13 Abhd16a Abi2 Abl1 Abt1 Acaa2 Acads Acap3 Acbd6 Aco1 Acot13 Actr1a Actr2 Actr6 Adam17 Adat2 Adck1
Adk Ado Adprm Aftph Aggf1 Agk Ago3 Ahi1 Ahsa1 AI467606 AI506816 AI597479 AI607873 AI987944 Aimp2 Akap8 Akr1b1 Akr1b10 Akt1 Aldh2 Aldh3a2 Alg14 Alg2 Alg5 Alg9
Alyref Amn1 Anapc1 Anapc13 Anapc2 Anapc7 Ank2 Ankib1 Ankle2 Ankmy2 Ankrd13c Ankrd17 Ankrd28 Anks1 Antkmt Antxr2 Ap1ar Ap1m1 Ap1s3 Ap2b1 Ap3m1 Ap4b1 Ap4m1 Apaf1 Apbb3
Apcs Apex1 Apip Apobec1 Arf2 Arf4 Arfgap1 Arfip1 Arfrp1 Arhgap18 Arhgap45 Arhgap9 Arhgdia Arhgef6 Arid1b Arid4b Arid5a Arih1 Ark2n Arl2 Arln Armc10 Armc6 Arnt Arrb1
Arsb Arsk Asah1 Asb15 Ascc1 Ascc3 Asl Asnsd1 Asrgl1 Atf7 Atg101 Atg12 Atg3 Atm Atn1 Atosa Atp5if1 Atp5mc3 Atp5mg Atp6v0a1 Atp6v0a2 Atp6v1e1 Atraid Atxn1 Atxn2
AU040320 AU040972 AU041133 Aurka Aven AW209491 B230208H11Rik B230219D22Rik B3galnt2 B4galt1 Bag4 Banp Batf Baz1b Baz2a BB557941 Bbs10 BC002163 BC003965 BC020402 BC023829 BC028528 BC031181 BC031361 BC035044
BC037704 BC048644 BC051142 BC052040 BC055324 BC056474 BC064078 Bcap29 Bccip Bcl2 Bcl6b Bclaf1 Bhlhe40 Bin3 Birc6 Bkgd Bloc1s6 Bmp2k Bmpr1a Bms1 Bnip2 Bnip3l Bphl Bpnt1 Brca2
Brcc3 Brd4 Brd8 Brd9 Bri3bp Brms1 Brms1l Bsdc1 Btaf1 Btd Btf3 Bub1 Bud13 Bud23 Bzw1 C130060C02Rik C1galt1 C230035I16Rik C78339 C87436 Cacul1 Cacybp Cad Cahm Calcrl Camkk2
Caml Cand1 Capn10 Capzb Carinh Carmil3 Casc3 Casd1 Casp8ap2 Casp9 Cass4 Catsper2 Catsperd Cc2d1b Ccar1 Ccdc124 Ccdc127 Ccdc137 Ccdc174 Ccdc28a Ccdc38 Ccdc47 Ccdc59 Ccdc62 Ccdc9
Ccdc97 Ccn4 Ccnl2 Ccnt2 Ccny Ccrl2 Ccser2 Cct4 Cct6b Cct8 Ccz1 Cd164 Cd28 Cd47 Cd86 Cdc123 Cdc14a Cdc26 Cdc37 Cdc42bpg Cdc42ep4 Cdc45 Cdc50a Cdc5l Cdc73
Cdca5 Cdip1 Cdk10 Cdk12 Cdk14 Cdk16 Cdkn2aip Cebpd Cebpz Cebpzos Cecr2 Cenatac Cenpl Cenpo Cep120 Cep19 Cep20 Cep250 Cep295 Cep72 Cep78 Cep83 Cep83os Cept1 Cetn3
Cfap298 Cfap418 Cfp Chchd1 Chd2 Chd7 Chek1 Chek2 Chka Chrac1 Chtop Ciapin1 Cip2a Cisd2 Ckap2l Clcn3 Clcn6 Clip1 Clip2 Clk2 Cln5 Clns1a Cmc2 Cmss1 Cnep1r1
Cnnm3 Cnnm4 Cnot2 Cnot4 Cnppd1 Cnst Coa4 Cog1 Cog5 Cog8 Commd10 Commd6 Copb1 Copb2 Cope Cops2 Cops3 Cops5 Cops8 Coq8a Coq9 Cox10 Cox11 Cox14 Cox15
Cox16 Cox18 Cox4i1 Cox6a1 Cox7a2 Cox7b Coxfa4 Cpox Creld2 Crot Crtap Csde1 Csnk2b Cst3 Ctcf Ctdp1 Ctdsp2 Ctdspl2 Ctnna3 Ctps1 Ctr9 Ctse Cul3 Cutc Cwc25
Cwc27 Cxcr5 Cyb5b Cybb Cyp20a1 Cyp4f17 Cyp51 Cyren Cytip D2hgdh Dad1 Daxx Dazap2 Dcaf11 Dcaf13 Dcaf17 Dclre1b Dctn4 Dctn5 Dcun1d5 Ddhd2 Ddx1 Ddx20 Ddx31 Ddx5
Ddx50 Ddx54 Ddx55 Ddx56 Ddx59 Dedd Dennd1b Dennd3 Dera Desi1 Dffb Dglucy Dguok Dhodh Dhrs7 Dhx15 Dhx38 Dhx8 Dido1 Dis3 Dmac2l Dmtf1 Dmxl2 Dna2 Dnaaf10
Dnaaf8 Dnajb1 Dnajb14 Dnajc11 Dnajc19 Dnajc22 Dnajc9 Dnase1l1 Dnase1l3 Dnm2 Dock9 Donson Dpagt1 Dph3 Dph5 Dph6 Dpm1 Dpy19l4 Dram2 Drosha Dscc1 Dsn1 Dstn Dtwd1 Dtwd2
Dubr Dus4l Dusp3 Dusp4 Dut Dync1li1 Dync2i2 Dyrk1a Dzip3 E130112N10Rik E130215H24Rik E130304I02Rik E230016M11Rik Eapp Ebpl Ecd Echdc1 Echdc3 Echs1 Eci2 Edem3 Edf1 Eea1 Eef1akmt2 Eef1d
Eefsec Efcab14 Efcab7 Efl1 Eif2s1 Eif3a Eif3c Eif3d Eif3l Eif4g2 Eif4h Eif5b Eloc Elp6 Emc8 Eme1 Emsy Enpp1 Entr1 Eogt Eola1 Ep300 Epm2aip1 Eral1 Erap1
Erbin Ercc1 Ercc3 Ercc6l2 Ergic2 Erh Eri1 Eri2 Erlec1 Ero1a Erp29 Erp44 Esco2 Esf1 Esyt2 Etnk1 Etohd2 Ets2 Etv6 Exo1 Exo5 Exoc2 Exosc1 Exosc3 Exosc4
Exosc8 Ezh2 Ezr F9 Faf1 Fahd1 Fam114a2 Fam120c Fam149b Fam167b Fam168a Fam168b Fam171b Fam222b Fam227a Fam3a Fam50a Fam53a Fan1 Fanci Fancl Fasn Fbrsl1 Fbxl12 Fbxl12os
Fbxl20 Fbxl5 Fbxl6 Fbxl9 Fbxo22 Fbxo33 Fbxo4 Fbxo42 Fbxo6 Fbxo8 Fbxw4 Fcgr2b Fcgr3 Fcrl5 Fem1b Fen1 Fgfr1op2 Fkbpl Fkrp Fktn Fndc3a Foxj3 Foxk2 Foxm1 Fpgt
Ftsj1 Fxr1 Fxr2 Fzd6 G2e3 G730013B05Rik Gabarap Gabpa Gabpb2 Gadd45b Gadd45g Galns Galnt7 Garin5a Gas2 Gatad2a Gatc Gba2 Gbp2 Gcn1 Gdi2 Gemin2 Gemin6 Gemin7 Get1
Get3 Gfm2 Ggact Gimap1 Glmn Glrp1 Glrx5 Glt8d1 Glud1 Gm10052 Cycs Gm10785 Gm14023 Gm15760 Gm16023 Gm16845 Gm16897 Gm1976 Gm19897 Gm2093 Gm21057 Gm4532 Gm4890 Gm5113 Gm5134
Gm5431 Gm5547 Gm5643 Gm6644 Gm6787 Gm6793 Gmpr2 Gnai3 Gnasas1 Gng3 Gnl1 Gnl3l Gnptg Golga1 Golph3 Golt1b Gon4l Gosr2 Gpaa1 Gpalpp1 Gpank1 Gpatch11 Gpatch3 Gpatch8 Gphn
Gpr157 Gpr174 Gpr19 Gprasp3 Gps2 Gpt2 Gramd1a Grap2 Grb2 Grpel2 Gspt1 Gstm4 Gstp1 Gstt2 Gt(ROSA)26Sor Gtf2a2 Gtf2f2 Gtf2h1 Gtf2h5 Gtf2ird2 Gtf3c1 Gtf3c2 Guf1 Guk1 Gzf1
H2-DMb2 H2-K2 H2-T24 H2ac22 H2ac25 H2bc12 H2bc4 H3c13 H3c7 H3f3a H4c14 H4c6 Hacd2 Hacl1 Hadhb Harbi1 Haus2 Haus6 Hcfc1r1 Ppox Hdlbp Heatr5b Hectd1 Helb Helz
Herc1 Higd2a Hip1r Hivep2 Hltf Hmbox1 Hmgn1 Hmgxb3 Hmox1 Hnrnpa1 Hnrnpa2b1 Hnrnpa3 Hnrnpr Homez Hook2 Hook3 Hps1 Hs2st1 Hscb Hsf1 Hspa14 Hspa2 Hspa4l Hspa5 Hspa9
Hspb6 Hspbap1 Hspd1 Hsph1 Htatsf1 Htra2 Hyls1 Hypk I730030J21Rik Iars2 Ibtk Icam1 Ice2 Idh3g Idua Ier2 Iffo1 Ifitm2 Ifrd1 Ift25 Ift38 Ift46 Igfbp2 Ighmbp2 Ikbke
Il15 Il2rg Il6 Immt Impa2 Incenp Inhbe Ino80 Ints3 Ints9 Invs Ipo8 Ipo9 Iqcc Irak1bp1 Irak4 Isg20l2 Isoc2b Ist1 Itfg1 Itfg2 Itga6 Itgb1 Itpkc Itprip
Jak2 Jchain Jmjd6 Jmjd8 Jpt2 Jrk Jtb Kansl1 Kat14 Kat7 Kat8 Kbtbd2 Kbtbd3 Kbtbd4 Kbtbd7 Kcnn4 Kctd11 Kdm3a Kdm5a Kdsr Khdc4 Khdrbs1 Kif11 Kif15 Kif18b
Kif4 Kifc1 Sco1 Klf16 Klf7 Klhdc3 Klhl12 Klhl17 Klhl18 Kmt2c Knl1 Kpna1 Krit1 Krt222 Kxd1 L2hgdh Lamtor3 Larp1b Larp7 Lats1 Lax1 Lbh Lbr Lcorl Ldb1
Lekr1 Leng1 Leng8 Leng9 Leprot Letm1 Letmd1 Lgals1 Lin7c Tgs1 Lman2l Lmln Lmo4 LOC100503496 Lpgat1 Lrp10 Lrrc40 Lrrc51 Lrrc58 Lrrc61 Lrrc63 Lrriq3 Lrrk1 LTO1 Lxn
Ly9 Lypla1 Lyrm1 Lyrm2 Lysmd2 Lysmd3 Lzic Mageh1 Mak16 Man1b1 Manbal Map2k2 Map2k7 Map3k10 Map3k11 Map3k14 Map3k4 Map3k7 Map4 Map4k1 Mapk1ip1 Mapk6 Mapk8ip3 Marchf7 Mastl
Mau2 Pcm1 Mblac2 Mbnl2 Lpcat4 Mboat7 Mbtps1 Mcat Mccc2 Mcm3 Mcm3ap Mcm4 Mcm5 Mcm7 Mcph1 Mcts1 Mdh1 Mdn1 Meaf6 Med14 Mef2a Memo1 Mesd Metap1d Mettl18
Mettl25b Mettl26 Mettl4 Mettl5 Mettl8 Mex3b Mfap3 Mfn2 Mgll Micu3 Mims1 Mindy1 Mir155 Mir17hg Mir1893 Mir1949 Mir19b-1 Mir34a Mir425 Mir503hg Mir5136 Mir92-1 Mirt1 Mis12 Mis18bp1
Mitd1 Mix23 Mkrn1 Mlec Mlh3 Mlst8 Mlxip Mmaa Mmachc Mms22l Mnd1 Mob1a Mocs3 Mospd2 Mospd3 Mphosph9 Mplkip Mpp4 Mre11a Mri1 Mrm2 Mroh8 Mrpl1 Mrpl10 Mrpl11
Mrpl13 Mrpl2 Mrpl21 Mrpl24 Mrpl27 Mrpl38 Mrpl43 Mrpl46 Mrpl51 Mrpl52 Mrpl57 Mrps16 Mrps23 Mrps26 Mrps27 Mrps31 Mrps28 Mms19 Msantd2 Msto1 Mt2 Mta3 Mtbp Mtch1 Mtcp1
Mtfr2 Mthfd1 Mthfd1l Mtif2 Mtif3 Mtmr2 Mtmr9 Mtrex Mus81 Myh9 Myl12b Myo5a Myo9a Mysm1 Mzt1 N4bp2l1 Naa10 Naa38 Naa60 Nagk Nanp Nap1l4 Napsa Nars2 Nat9
Naxd Ncapd3 Ncaph Ncbp1 Ncdn Ncf2 Nck1 Ncoa4 Ncstn Ndc80 Ndel1 Ndfip1 Ndor1 Ndufa11 Ndufa3 Ndufaf5 Ndufaf6 Ndufaf7 Ndufb11 Ndufb5 Ndufb6 Ndufs3 Ndufs5 Ndufv2 Nek1
Nek4 Neurl2 Nfatc2 Nfe2l1 Nfe2l2 Nfkbiz Nfs1 Nfyb Ngrn Nhlrc2 Nip7 Nipa2 Nipsnap2 Nit1 Nkrf Nln Nme6 Nmral1 Nnt Noa1 Nol8 Nolc1 Nop2 Nop53 Nos2
Notch1 Noxa1 Npc1 Npsr1 Nrbf2 Nrdc Nrp2 Nsa2 Nsl1 Nsrp1 Nsun2 Nsun3 Nt5dc1 Ntan1 Nucb1 Nudt1 Nudt16 Nudt16l1 Nudt5 Nudt9 Nufip1 Nup160 Nup85 Nutf2 Nutf2-ps1
Nxf1 Oaz1 Oaz1-ps Odf2l Ofd1 Ogfod2 Ogfod3 Olfml2a Oosp1 Orc1 Orc6 Ormdl1 Oser1 Osgep Osgepl1 Osgin2 Osm Ostf1 Oxld1 Oxnad1 P2rx1 P2rx4 Pa2g4 Pabir1 Paics
Pak1ip1 Palb2 Pan3 Park7 Parp11 Patl1 Paxbp1 Pccb Pcgf1 Pcmtd1 Pcnt Pcnx3 Pcsk7 Pcyox1 Pdap1 Pdcd2 Pdcd6 Pdhb Pdhx Pdk3 Pdss1 Pdss2 Pdxdc1 Pea15a Peg13
Pet117 Pex13 Pex2 Pex3 Pfdn2 Pgap6 Pgd Pigf Pgm3 Pgp Pgrmc2 Phaf1 Phf12 Phf20 Phf7 Phkb Phkg2 Phtf1 Phtf1os Phtf2 Pias3 Picalm Pick1 Pigb Pigbos1
Pigc Pign Pigx Pih1d1 Pik3c2a Pikfyve Pinlyp Pinx1 Pip4k2a Pip4p2 Pitpna Pkmyt1 Pkn2 Pla2g15 Plaa Plcb2 Plcg1 Plekhf2 Plekhh2 Plekhj1 Plin2 Plin3 Plk1 Plk2 Plpp1
Plscr1 Pmf1 Pml Pmm2 Pmpca Pms2 Pnn Pnpla7 Pnpla8 Poc1a Pogz Pola1 Pold2 Poldip3 Pole2 Pole3 Pole4 Polg2 Poln Polr1a Polr1c Polr1h Polr2g Polr3b Pom121
Pomgnt1 Pomk Pomt1 Pop1 Pop7 Pot1a Ppan Ppcs Ppib Ppid Ppig Ppil2 Ppil3 Ppil4 Ppip5k2 Ppm1f Ppm1g Ppme1 Ppp1ca Ppp1r10 Ppp1r12a Ppp1r15b Ppp1r3f Ppp1r9b Ppp2r1a
Ppp2r2a Ppp2r2d Ppp2r5e Ppp3ca Ppp4c Ppp4r1 Ppp4r3b Ppwd1 Pqbp1 Praf2 Prag1 Prcc Prdx1 Prelid3a Prelid3b Primpol Prkacb Prkar1a Prkce Prmt2 Prmt7 Prorsd1 Proser1 Prpf38a Prpf4
Prpf6 Prps2 Prr11 Prr14l Prr3 Psenen Psip1 Psma1 Psma2 Psma7 Psmb2 Psmb3 Psmb4 Psmb5 Psmb8 Psmd1 Psmd10 Psmd4 Psme2 Psmg2 Psph Psrc1 Pstpip1 Ptar1 Ptcd1
Ptcd2 Tep1 Ptges3 Ptgr2 Ptpa Ptrhd1 Pts Pttg1ip Pus7l Pwp2 Pycr2 Pycr3 Qars1 Rab18 Rab19 Rab27a Rab2b Rab35 Rab5a Rab5if Rab6a Rabgap1 Rabggta Rabif Rabl3
Rack1 Rad1 Rad51c Rad52 Rad54b Rala Ralgps2 Ramac Ramacl Ranbp2 Rap1a Rap1gds1 Rasal1 Rb1 Rb1cc1 Rbak Rbbp5 Rbbp6 Rbl1 Rbm10 Rbm14 Rbm18 Rbm27 Rbm33 Rbm39
Rbm4b Rbm6 Rbmxl1 Rcbtb1 Rcc2 Rcsd1 Pan2 Renbp Rer1 Rere Resf1 Retreg3 Rev3l Rexo4 Rexo5 Rfx1 Rfxap Rgp1 Rgs14 Rhebl1 Rhno1 Rhoa Ribc1 Ric8a Ric8b
Rictor Rida Rin3 Ring1 Riok2 Riok3 Rmc1 Rmi1 Rmnd5a Rmp24 Rnaseh2a Rnf10 Rnf11 Rnf113a1 Rnf13 Rnf135 Rnf170 Rnf185 Rnf24 Rnf25 Rnf4 Rnf43 Rnf6 Rnft1 Rnh1
Rnmt Rnu11 Rock1 Rom1 Romo1 Ropn1l Rpain Rpap1 Rpap2 Rpf1 Rpf2 Rpl10 Rpl27a Rpl36a Rpl37 Rpl7l1 Rplp1 Rpp21 Rpp38 Rps27a Rps6kb1 Rps6kb2 Rpusd3 Rraga Rragc
Rreb1 Rrm2 Rrm2b Rrp15 Rsad1 Rsl1 Rsl1d1 Rsl24d1 Rsph3b Rspry1 Rsrp1 Rundc3a Ruvbl2 Rwdd2a Rwdd3 Rybp Saal1 Sac3d1 Safb2 Sass6 Sbno1 Scaf8 Scfd1 Scml4 Scrn3
Sdha Sdhd Sec11a Sec14l1 Sec24d Sec61a1 Sec61a2 Secisbp2 Selenoh Selenos Senp7 Sepsecs Septin2 Septin6 Septin7 Serac1 Serhl Serpinb6a Setbp1 Setd1a Setd2 Setd7 Aig1 Sap130 Sf3b5
Sf3b6 Sgf29 Sh2d3c Sharpin Shc1 Shoc2 Siah1a Sike1 Sirt1 Sirt4 Skap2 Skic3 Skida1 Slc12a2 Slc12a6 Slc16a1 Slc18a1 Slc22a15 Slc25a17 Slc25a3 Slc25a32 Slc25a33 Slc25a36 Slc25a4 Slc25a40
Slc25a53 Slc29a2 Slc29a3 Slc35a1 Slc35a2 Slc35a4 Slc35a5 Slc35d1 Slc36a4 Slc37a2 Slc38a6 Slc39a13 Slc39a6 Slc41a1 Slc52a2 Slc6a6 Slc7a5 Slc7a6os Slc9a8 Slf1 Slf2 Slfn3 Slfn8 Sltm Slx4ip
Smad2 Smad4 Smad7 Smarcc2 Smarcd2 Smc1a Smc6 Smchd1 Smg7 Smg9 Smim13 Smim30 Sms Snf8 Snhg20 Snhg7 Snord110 Snord1c Snord45c Snord65 Snord68 Snord83b Snord87 Snrnp200 Snrnp35
Snrpa Snrpd3 Snupn Snw1 Snx14 Snx15 Snx17 Snx3 Snx4 Snx5 Snx6 Snx9 Soat2 Acat2 Sos2 Sp4 Spag1 Spag5 Spcs2 Spdyaos Spg21 Spg7 Spice1 Spin1 Sppl3 Spr
Spring1 Srebf1 Srp19 Srp68 Srp9 Srsf10 Srsf11 Srsf2 Srsf3 Srsf6 Ss18l1 Ssmem1 Ssna1 Ssr2 St8sia4 St8sia6 Stag1 Stam Stam2 Stamos Stap1 Stard3nl Stard4 Stard6 Steep1
Stk24 Stk25 Stk36 Stk40 Stkld1 Strn Stx12 Stx4a Stx5a Stxbp4 Stxbp5 Suclg1 Sugp1 Sumf1 Sumo1 Suox Supt3 Supt5 Supv3l1 Suv39h2 Suz12 Swsap1 Syce1l Synj1 Synj2bp
Tacc1 Tacc3 Taf12 Taf15 Taf1b Taf1d Taf7 Taf9 Tank Taok2 Tap2 Tapbp Tasp1 Tatdn3 Tbc1d22a Tbc1d23 Tbck Tbl1xr1 Tbl3 Tbpl1 Tcaim Me1 Tcof1 Tcp11l1 Tdp1
Tdp2 Tedc2 Tent2 Terf2ip Tespa1 Tex9 Tfam Tfdp1 Tfg Tgfbrap1 Tgoln2 Thada Thap7 Them4 Thoc1 Thoc6 Thyn1 Timm21 Timm8a1 Timm8b Timmdc1 Tiprl Tjp2 Tkfc Tlk2
Tlr7 Tm2d2 Tm9sf1 Tm9sf2 Tm9sf3 Tmco1 Tmco6 Tmed2 Tmed5 Tmem107 Tmem11 Tmem128 Tmem135 Tmem140 Tmem168 Tmem18 Tmem186 Tmem203 Tmem208 Tmem216 Tmem223 Tmem230 Tmem260 Tmem50a Tmem59
Tmem65 Tmem68 Tmem9b Tmx3 Tnfsf10 Tnip2 Tnks2 Tnpo2 Tnpo3 Tomm20 Tomm70a Tomt Top1mt Topbp1 Tor1aip2 Tpd52l2 Tpr Tpt1 Traip Trap1 Trappc6a Trappc8 Trim11 Trim23 Trim26
Trim32 Trim44 Trim65 Trip11 Trip12 Trip13 Trmo Trmt10c Trmt11 Trmt1l Trmt5 Trmt6 Trp53cor1 Trp53inp1 Trrap Tsacc Tsc1 Tsc22d2 Tsen2 Tsen34 Tsn Tsnax Tsnaxip1 Tspyl2 Tsr3
Tssk6 Tstd2 Ttk Ttc14 Ttc19 Ttc27 Ttc39c Ttc7 Tubb5 Tubgcp5 Tufm Tut7 Twf2 Twnk Txlng Txndc11 Txnl1 Txnrd2 Tyw3 Tyw5 U05342 U2af1l4 U2surp Uba6 Uba7
Ubac1 Ubap2 Ube2d-ps Ube2k Ube2q1 Ube2s Ubiad1 Ubl4a Ubn1 Ubqln1 Ubr1 Ubr4 Ubr7 Ubxn2a Ubxn8 Ufsp1 Ufsp2 Ugp2 Ugt1a7c Uhrf2 Umad1 Upf2 Uqcc2 Uqcc6 Uqcrb
Uros Usb1 Usf1 Usp15 Usp21 Usp24 Usp25 Usp38 Usp4 Usp45 Usp46 Usp48 Usp6nl Utp11 Utp25 Utp3 Uvssa Uxs1 Uxt Vamp1 Vapa Vaultrc5 Vcf1 Vcpkmt Vdac1
Vdac2 Vezf1 Vim Virma Vma22 Vmac Vps13b Vps16 Vps25 Vps26b Vps33b Vps35 Vps37a Blm Vps53 Vrk1 Vrk3 Vsig10 Vti1b Washc2 Washc4 Wdfy2 Wdfy4 Wdr3 Wdr38
Wdr41 Wdr45 Wdr46 Wdr5 Wdr73 Wdr75 Wdr90 Wipf2 Wrn Wwp1 Xkr5 Xpa Xpo4 Xpo5 Xrcc5 Xrcc6 Xrn1 Yeats2 Yeats4 Yes1 Yif1a Yif1b Yipf3 Yipf6 Ykt6
Yrdc Ythdc1 Ythdc2 Ywhab Zbed3 Zbed6 Zbtb1 Zbtb2 Zbtb45 Zbtb5 Zc3h15 Zcchc18 Zcchc7 Zcchc9 Zdhhc21 Zdhhc6 Zdhhc7 Zdhhc9 Zeb1os1 Zeb2 Zer1 Zfand2a Zfand5 Zfas1 Zfp133-ps
Zfp142 Zfp207 Zfp213 Zfp229 Zfp280c Zfp292 Zfp35 Zfp369 Zfp382 Zfp383 Zfp384 Zfp389 Zfp397 Zfp40 Zfp407 Zfp408 Zfp422 Zfp445 Zfp456 Zfp46 Zfp473 Zfp51 Zfp512b Zfp54 Zfp566
Zfp580 Zfp607b Zfp619 Zfp62 Zfp647 Zfp655 Zfp658 Zfp672 Zfp689 Zfp696 Zfp715 Zfp740 Zfp764l1 Zfp777 Zfp780b Zfp783 Zfp784 Zfp800 Zfp809 Zfp830 Zfp84 Zfp866 Zfp871 Zfp873 Zfp882
Zfp91 Zfp935 Zfp952 Zfp953 Zfp958 Zfp974 Zfyve16 Zfyve19 Zgrf1 Zhx3 Zkscan6 Zkscan8 Zmat1 Zmat3 Zmat5 Zmym4 Zmynd8 Zscan21 Zscan26 Zscan29 Zswim7 Zswim8
